# transforming growth factor beta receptor binding

Organism: Rattus norvegicus
Source: Gene Ontology annotations
Aspect: molecular function
Evidence codes: IBA biological aspect of ancestor; IDA direct assay; IEA electronic annotation; IPI physical interaction; ISO sequence orthology; ISS sequence or structural similarity; TAS traceable author statement

Binding to a transforming growth factor beta receptor.

Genes annotated directly (16):
- Smurf2 (SMAD specific E3 ubiquitin protein ligase 2): enables, IPI with Tgfbr1 PMID:17347560
- Rasl11b (RAS-like family 11 member B): enables, ISO
- Fkbp1a (FKBP prolyl isomerase 1A): enables, IDA PMID:7518616
- Tgfb3 (transforming growth factor, beta 3): enables, TAS PMID:7852342; IEA
- Lefty1 (left right determination factor 1): enables, IEA
- Smad3 (SMAD family member 3): enables, IEA; ISO
- Tgfb2 (transforming growth factor, beta 2): enables, TAS PMID:7852342; IEA; ISS; ISO
- Usp15 (ubiquitin specific peptidase 15): enables, ISO
- Tgfbr3 (transforming growth factor beta receptor 3): enables, IDA PMID:8106553
- Smurf1 (SMAD specific E3 ubiquitin protein ligase 1): enables, IEA; ISO
- Lefty2 (Left-right determination factor 2): enables, IEA
- Tgfb1 (transforming growth factor, beta 1): enables, TAS PMID:7852342; IEA; ISO
- Tgfbrap1 (transforming growth factor, beta receptor associated protein 1): enables, IEA; ISO
- Amh (anti-Mullerian hormone): enables, IDA PMID:11376112; IBA
- Smad2 (SMAD family member 2): enables, ISO
- Lrg1 (leucine-rich alpha-2-glycoprotein 1): enables, IEA

Further genes annotated to more specific terms (11):
Tgfbr1, Eng, Tgfbr3l, Smad6, Snx25, Snx6, Cd44, Fermt2, Smad7, Map3k7, Tgfbr2

Identifier: GO:0005160
Synonyms: TGF-beta receptor binding; TGFbeta receptor binding
Parent terms: is a cytokine receptor binding
Child terms with annotated genes: type II transforming growth factor beta receptor binding (11); type I transforming growth factor beta receptor binding (12); type III transforming growth factor beta receptor binding (4)
